Organism: Homo sapiens
Source: miEAA, GO Annotations indirect mature (part 2 of 2)

microRNAs, continued:
hsa-miR-4721, hsa-miR-4722-3p, hsa-miR-4722-5p, hsa-miR-4723-3p, hsa-miR-4723-5p, hsa-miR-4724-3p, hsa-miR-4724-5p, hsa-miR-4725-3p, hsa-miR-4725-5p, hsa-miR-4726-3p, hsa-miR-4726-5p, hsa-miR-4727-3p, hsa-miR-4727-5p, hsa-miR-4728-3p, hsa-miR-4728-5p, hsa-miR-4729, hsa-miR-4731-3p, hsa-miR-4731-5p, hsa-miR-4732-3p, hsa-miR-4732-5p, hsa-miR-4733-3p, hsa-miR-4733-5p, hsa-miR-4735-3p, hsa-miR-4735-5p, hsa-miR-4736,
hsa-miR-4738-3p, hsa-miR-4738-5p, hsa-miR-4739, hsa-miR-4740-3p, hsa-miR-4740-5p, hsa-miR-4741, hsa-miR-4742-3p, hsa-miR-4742-5p, hsa-miR-4743-3p, hsa-miR-4743-5p, hsa-miR-4744, hsa-miR-4745-3p, hsa-miR-4745-5p, hsa-miR-4746-3p, hsa-miR-4747-3p, hsa-miR-4747-5p, hsa-miR-4748, hsa-miR-4749-3p, hsa-miR-4749-5p, hsa-miR-4750-3p, hsa-miR-4752, hsa-miR-4753-3p, hsa-miR-4753-5p, hsa-miR-4755-3p, hsa-miR-4755-5p,
hsa-miR-4756-3p, hsa-miR-4756-5p, hsa-miR-4757-5p, hsa-miR-4758-3p, hsa-miR-4758-5p, hsa-miR-4759, hsa-miR-4760-3p, hsa-miR-4760-5p, hsa-miR-4761-3p, hsa-miR-4761-5p, hsa-miR-4762-3p, hsa-miR-4762-5p, hsa-miR-4763-3p, hsa-miR-4763-5p, hsa-miR-4766-3p, hsa-miR-4766-5p, hsa-miR-4767, hsa-miR-4768-3p, hsa-miR-4768-5p, hsa-miR-4769-3p, hsa-miR-4769-5p, hsa-miR-4770, hsa-miR-4771, hsa-miR-4772-3p, hsa-miR-4772-5p,
hsa-miR-4773, hsa-miR-4774-3p, hsa-miR-4774-5p, hsa-miR-4775, hsa-miR-4776-3p, hsa-miR-4776-5p, hsa-miR-4777-3p, hsa-miR-4777-5p, hsa-miR-4778-3p, hsa-miR-4778-5p, hsa-miR-4779, hsa-miR-4780, hsa-miR-4781-3p, hsa-miR-4781-5p, hsa-miR-4782-3p, hsa-miR-4782-5p, hsa-miR-4783-5p, hsa-miR-4784, hsa-miR-4786-3p, hsa-miR-4786-5p, hsa-miR-4787-3p, hsa-miR-4789-3p, hsa-miR-4789-5p, hsa-miR-4790-3p, hsa-miR-4790-5p,
hsa-miR-4791, hsa-miR-4793-3p, hsa-miR-4793-5p, hsa-miR-4794, hsa-miR-4795-3p, hsa-miR-4795-5p, hsa-miR-4796-3p, hsa-miR-4796-5p, hsa-miR-4797-3p, hsa-miR-4797-5p, hsa-miR-4798-5p, hsa-miR-4799-3p, hsa-miR-4799-5p, hsa-miR-4801, hsa-miR-4802-3p, hsa-miR-4802-5p, hsa-miR-4803, hsa-miR-4804-3p, hsa-miR-483-3p, hsa-miR-483-5p, hsa-miR-484, hsa-miR-485-3p, hsa-miR-485-5p, hsa-miR-486-3p, hsa-miR-486-5p,
hsa-miR-487a-3p, hsa-miR-487a-5p, hsa-miR-487b-3p, hsa-miR-487b-5p, hsa-miR-488-3p, hsa-miR-488-5p, hsa-miR-489-3p, hsa-miR-490-3p, hsa-miR-490-5p, hsa-miR-491-3p, hsa-miR-491-5p, hsa-miR-492, hsa-miR-493-3p, hsa-miR-493-5p, hsa-miR-494-3p, hsa-miR-495-3p, hsa-miR-495-5p, hsa-miR-496, hsa-miR-497-3p, hsa-miR-497-5p, hsa-miR-498-5p, hsa-miR-4999-3p, hsa-miR-4999-5p, hsa-miR-499a-3p, hsa-miR-499a-5p,
hsa-miR-499b-3p, hsa-miR-499b-5p, hsa-miR-5000-3p, hsa-miR-5000-5p, hsa-miR-5001-3p, hsa-miR-5001-5p, hsa-miR-5002-3p, hsa-miR-5002-5p, hsa-miR-5003-3p, hsa-miR-5003-5p, hsa-miR-5004-3p, hsa-miR-5006-3p, hsa-miR-5006-5p, hsa-miR-5007-3p, hsa-miR-5007-5p, hsa-miR-5008-3p, hsa-miR-5008-5p, hsa-miR-5009-3p, hsa-miR-5009-5p, hsa-miR-500a-3p, hsa-miR-500a-5p, hsa-miR-500b-3p, hsa-miR-500b-5p, hsa-miR-501-3p, hsa-miR-501-5p,
hsa-miR-5010-3p, hsa-miR-5010-5p, hsa-miR-5011-3p, hsa-miR-5011-5p, hsa-miR-502-3p, hsa-miR-502-5p, hsa-miR-503-3p, hsa-miR-503-5p, hsa-miR-504-3p, hsa-miR-504-5p, hsa-miR-5047, hsa-miR-505-3p, hsa-miR-505-5p, hsa-miR-506-3p, hsa-miR-506-5p, hsa-miR-507, hsa-miR-508-3p, hsa-miR-508-5p, hsa-miR-5087, hsa-miR-5088-3p, hsa-miR-5088-5p, hsa-miR-5089-3p, hsa-miR-5089-5p, hsa-miR-509-3-5p, hsa-miR-509-3p,
hsa-miR-509-5p, hsa-miR-5090, hsa-miR-5093, hsa-miR-5094, hsa-miR-510-3p, hsa-miR-510-5p, hsa-miR-5100, hsa-miR-511-3p, hsa-miR-511-5p, hsa-miR-512-3p, hsa-miR-512-5p, hsa-miR-513a-3p, hsa-miR-513a-5p, hsa-miR-513b-3p, hsa-miR-513b-5p, hsa-miR-513c-3p, hsa-miR-513c-5p, hsa-miR-514a-3p, hsa-miR-514a-5p, hsa-miR-514b-3p, hsa-miR-514b-5p, hsa-miR-515-3p, hsa-miR-515-5p, hsa-miR-516a-3p, hsa-miR-516a-5p,
hsa-miR-516b-3p, hsa-miR-516b-5p, hsa-miR-517-5p, hsa-miR-517a-3p, hsa-miR-517b-3p, hsa-miR-517c-3p, hsa-miR-5186, hsa-miR-5187-3p, hsa-miR-5187-5p, hsa-miR-5189-3p, hsa-miR-5189-5p, hsa-miR-518a-5p, hsa-miR-518c-3p, hsa-miR-518c-5p, hsa-miR-518d-5p, hsa-miR-518e-5p, hsa-miR-518f-5p, hsa-miR-5190, hsa-miR-5191, hsa-miR-5192, hsa-miR-5193, hsa-miR-5194, hsa-miR-5195-3p, hsa-miR-5195-5p, hsa-miR-5196-3p,
hsa-miR-5196-5p, hsa-miR-5197-3p, hsa-miR-5197-5p, hsa-miR-519a-3p, hsa-miR-519a-5p, hsa-miR-519b-3p, hsa-miR-519b-5p, hsa-miR-519c-3p, hsa-miR-519c-5p, hsa-miR-519d-3p, hsa-miR-519d-5p, hsa-miR-519e-3p, hsa-miR-519e-5p, hsa-miR-520a-3p, hsa-miR-520a-5p, hsa-miR-520b-3p, hsa-miR-520c-3p, hsa-miR-520c-5p, hsa-miR-520d-3p, hsa-miR-520d-5p, hsa-miR-520e-3p, hsa-miR-520f-3p, hsa-miR-520f-5p, hsa-miR-520g-3p, hsa-miR-520g-5p,
hsa-miR-520h, hsa-miR-521, hsa-miR-522-3p, hsa-miR-522-5p, hsa-miR-523-5p, hsa-miR-524-5p, hsa-miR-525-3p, hsa-miR-525-5p, hsa-miR-526a-5p, hsa-miR-526b-3p, hsa-miR-526b-5p, hsa-miR-527, hsa-miR-532-3p, hsa-miR-532-5p, hsa-miR-539-3p, hsa-miR-539-5p, hsa-miR-541-3p, hsa-miR-541-5p, hsa-miR-542-3p, hsa-miR-542-5p, hsa-miR-543, hsa-miR-544a, hsa-miR-544b, hsa-miR-545-3p, hsa-miR-545-5p,
hsa-miR-548a-3p, hsa-miR-548a-5p, hsa-miR-548aa, hsa-miR-548ab, hsa-miR-548ac, hsa-miR-548ad-3p, hsa-miR-548ad-5p, hsa-miR-548ae-3p, hsa-miR-548ae-5p, hsa-miR-548ag, hsa-miR-548ah-3p, hsa-miR-548ah-5p, hsa-miR-548ai, hsa-miR-548aj-3p, hsa-miR-548aj-5p, hsa-miR-548ak, hsa-miR-548am-3p, hsa-miR-548am-5p, hsa-miR-548an, hsa-miR-548ao-3p, hsa-miR-548ao-5p, hsa-miR-548ap-3p, hsa-miR-548ap-5p, hsa-miR-548aq-3p, hsa-miR-548aq-5p,
hsa-miR-548ar-3p, hsa-miR-548ar-5p, hsa-miR-548as-3p, hsa-miR-548as-5p, hsa-miR-548at-3p, hsa-miR-548at-5p, hsa-miR-548au-3p, hsa-miR-548au-5p, hsa-miR-548av-3p, hsa-miR-548av-5p, hsa-miR-548aw, hsa-miR-548ax, hsa-miR-548ay-3p, hsa-miR-548ay-5p, hsa-miR-548az-3p, hsa-miR-548az-5p, hsa-miR-548b-3p, hsa-miR-548b-5p, hsa-miR-548ba, hsa-miR-548bb-3p, hsa-miR-548bb-5p, hsa-miR-548c-3p, hsa-miR-548c-5p, hsa-miR-548d-3p, hsa-miR-548d-5p,
hsa-miR-548e-3p, hsa-miR-548e-5p, hsa-miR-548f-3p, hsa-miR-548f-5p, hsa-miR-548g-3p, hsa-miR-548g-5p, hsa-miR-548h-3p, hsa-miR-548h-5p, hsa-miR-548i, hsa-miR-548j-3p, hsa-miR-548j-5p, hsa-miR-548k, hsa-miR-548l, hsa-miR-548m, hsa-miR-548n, hsa-miR-548o-3p, hsa-miR-548o-5p, hsa-miR-548p, hsa-miR-548q, hsa-miR-548s, hsa-miR-548t-3p, hsa-miR-548t-5p, hsa-miR-548u, hsa-miR-548v, hsa-miR-548w,
hsa-miR-548x-3p, hsa-miR-548x-5p, hsa-miR-548y, hsa-miR-548z, hsa-miR-549a-3p, hsa-miR-550a-3-5p, hsa-miR-550a-5p, hsa-miR-550b-2-5p, hsa-miR-550b-3p, hsa-miR-551b-5p, hsa-miR-552-3p, hsa-miR-552-5p, hsa-miR-555, hsa-miR-556-3p, hsa-miR-556-5p, hsa-miR-557, hsa-miR-5571-5p, hsa-miR-5572, hsa-miR-558, hsa-miR-5580-3p, hsa-miR-5580-5p, hsa-miR-5581-3p, hsa-miR-5581-5p, hsa-miR-5582-3p, hsa-miR-5582-5p,
hsa-miR-5583-3p, hsa-miR-5583-5p, hsa-miR-5584-3p, hsa-miR-5584-5p, hsa-miR-5585-3p, hsa-miR-5585-5p, hsa-miR-5586-3p, hsa-miR-5586-5p, hsa-miR-5587-3p, hsa-miR-5587-5p, hsa-miR-5588-3p, hsa-miR-5588-5p, hsa-miR-5589-3p, hsa-miR-5589-5p, hsa-miR-559, hsa-miR-5590-3p, hsa-miR-5590-5p, hsa-miR-5591-3p, hsa-miR-5591-5p, hsa-miR-561-3p, hsa-miR-561-5p, hsa-miR-562, hsa-miR-563, hsa-miR-564, hsa-miR-567,
hsa-miR-568, hsa-miR-5680, hsa-miR-5681a, hsa-miR-5681b, hsa-miR-5682, hsa-miR-5683, hsa-miR-5684, hsa-miR-5685, hsa-miR-5687, hsa-miR-5688, hsa-miR-5689, hsa-miR-569, hsa-miR-5690, hsa-miR-5691, hsa-miR-5692a, hsa-miR-5692b, hsa-miR-5692c, hsa-miR-5693, hsa-miR-5694, hsa-miR-5695, hsa-miR-5696, hsa-miR-5697, hsa-miR-5698, hsa-miR-5699-3p, hsa-miR-5699-5p,
hsa-miR-570-3p, hsa-miR-570-5p, hsa-miR-5700, hsa-miR-5701, hsa-miR-5702, hsa-miR-5703, hsa-miR-5704, hsa-miR-5706, hsa-miR-571, hsa-miR-573, hsa-miR-574-3p, hsa-miR-574-5p, hsa-miR-575, hsa-miR-576-3p, hsa-miR-576-5p, hsa-miR-577, hsa-miR-578, hsa-miR-5787, hsa-miR-579-3p, hsa-miR-580-3p, hsa-miR-580-5p, hsa-miR-581, hsa-miR-582-5p, hsa-miR-583, hsa-miR-584-3p,
hsa-miR-584-5p, hsa-miR-585-5p, hsa-miR-586, hsa-miR-587, hsa-miR-588, hsa-miR-589-5p, hsa-miR-590-3p, hsa-miR-590-5p, hsa-miR-591, hsa-miR-592, hsa-miR-593-3p, hsa-miR-593-5p, hsa-miR-595, hsa-miR-596, hsa-miR-597-3p, hsa-miR-597-5p, hsa-miR-598-3p, hsa-miR-599, hsa-miR-600, hsa-miR-603, hsa-miR-604, hsa-miR-605-3p, hsa-miR-605-5p, hsa-miR-606, hsa-miR-6069,
hsa-miR-607, hsa-miR-6070, hsa-miR-6071, hsa-miR-6072, hsa-miR-6073, hsa-miR-6074, hsa-miR-6075, hsa-miR-6076, hsa-miR-6077, hsa-miR-6079, hsa-miR-608, hsa-miR-6080, hsa-miR-6081, hsa-miR-6083, hsa-miR-6085, hsa-miR-6086, hsa-miR-6088, hsa-miR-6089, hsa-miR-609, hsa-miR-6090, hsa-miR-610, hsa-miR-611, hsa-miR-612, hsa-miR-6124, hsa-miR-6125,
hsa-miR-6126, hsa-miR-6127, hsa-miR-6128, hsa-miR-6129, hsa-miR-613, hsa-miR-6130, hsa-miR-6131, hsa-miR-6132, hsa-miR-6133, hsa-miR-6134, hsa-miR-615-3p, hsa-miR-615-5p, hsa-miR-616-3p, hsa-miR-616-5p, hsa-miR-6165, hsa-miR-617, hsa-miR-618, hsa-miR-619-3p, hsa-miR-619-5p, hsa-miR-620, hsa-miR-621, hsa-miR-622, hsa-miR-623, hsa-miR-624-3p, hsa-miR-624-5p,
hsa-miR-625-3p, hsa-miR-625-5p, hsa-miR-626, hsa-miR-627-3p, hsa-miR-627-5p, hsa-miR-628-3p, hsa-miR-628-5p, hsa-miR-629-3p, hsa-miR-629-5p, hsa-miR-630, hsa-miR-631, hsa-miR-632, hsa-miR-633, hsa-miR-634, hsa-miR-635, hsa-miR-636, hsa-miR-637, hsa-miR-638, hsa-miR-639, hsa-miR-640, hsa-miR-641, hsa-miR-642a-3p, hsa-miR-642a-5p, hsa-miR-642b-3p, hsa-miR-642b-5p,
hsa-miR-643, hsa-miR-644a, hsa-miR-645, hsa-miR-646, hsa-miR-647, hsa-miR-648, hsa-miR-649, hsa-miR-6499-3p, hsa-miR-6499-5p, hsa-miR-650, hsa-miR-6500-3p, hsa-miR-6500-5p, hsa-miR-6501-3p, hsa-miR-6501-5p, hsa-miR-6502-3p, hsa-miR-6503-5p, hsa-miR-6504-3p, hsa-miR-6504-5p, hsa-miR-6505-3p, hsa-miR-6505-5p, hsa-miR-6506-3p, hsa-miR-6506-5p, hsa-miR-6507-3p, hsa-miR-6507-5p, hsa-miR-6508-3p,
hsa-miR-6508-5p, hsa-miR-6509-3p, hsa-miR-6509-5p, hsa-miR-651-3p, hsa-miR-651-5p, hsa-miR-6510-3p, hsa-miR-6511a-3p, hsa-miR-6511a-5p, hsa-miR-6511b-3p, hsa-miR-6511b-5p, hsa-miR-6512-3p, hsa-miR-6512-5p, hsa-miR-6513-3p, hsa-miR-6513-5p, hsa-miR-6514-3p, hsa-miR-6514-5p, hsa-miR-6515-3p, hsa-miR-6515-5p, hsa-miR-6516-3p, hsa-miR-6516-5p, hsa-miR-652-3p, hsa-miR-652-5p, hsa-miR-653-3p, hsa-miR-653-5p, hsa-miR-654-3p,
hsa-miR-654-5p, hsa-miR-655-3p, hsa-miR-655-5p, hsa-miR-656-3p, hsa-miR-656-5p, hsa-miR-657, hsa-miR-658, hsa-miR-659-3p, hsa-miR-659-5p, hsa-miR-660-3p, hsa-miR-660-5p, hsa-miR-661, hsa-miR-663a, hsa-miR-663b, hsa-miR-664a-3p, hsa-miR-664a-5p, hsa-miR-664b-3p, hsa-miR-664b-5p, hsa-miR-665, hsa-miR-668-3p, hsa-miR-670-3p, hsa-miR-670-5p, hsa-miR-671-5p, hsa-miR-6715a-3p, hsa-miR-6715b-3p,
hsa-miR-6715b-5p, hsa-miR-6716-3p, hsa-miR-6716-5p, hsa-miR-6717-5p, hsa-miR-6718-5p, hsa-miR-6719-3p, hsa-miR-6720-3p, hsa-miR-6720-5p, hsa-miR-6721-5p, hsa-miR-6722-3p, hsa-miR-6722-5p, hsa-miR-6724-5p, hsa-miR-6726-3p, hsa-miR-6726-5p, hsa-miR-6727-3p, hsa-miR-6728-3p, hsa-miR-6728-5p, hsa-miR-6729-3p, hsa-miR-6729-5p, hsa-miR-6730-3p, hsa-miR-6730-5p, hsa-miR-6731-3p, hsa-miR-6731-5p, hsa-miR-6732-3p, hsa-miR-6732-5p,
hsa-miR-6733-3p, hsa-miR-6733-5p, hsa-miR-6734-3p, hsa-miR-6734-5p, hsa-miR-6735-3p, hsa-miR-6735-5p, hsa-miR-6736-3p, hsa-miR-6736-5p, hsa-miR-6737-3p, hsa-miR-6737-5p, hsa-miR-6738-3p, hsa-miR-6738-5p, hsa-miR-6739-3p, hsa-miR-6739-5p, hsa-miR-6740-3p, hsa-miR-6740-5p, hsa-miR-6741-3p, hsa-miR-6741-5p, hsa-miR-6742-3p, hsa-miR-6742-5p, hsa-miR-6743-5p, hsa-miR-6744-3p, hsa-miR-6744-5p, hsa-miR-6745, hsa-miR-6746-3p,
hsa-miR-6746-5p, hsa-miR-6747-3p, hsa-miR-6747-5p, hsa-miR-6748-3p, hsa-miR-6748-5p, hsa-miR-6749-3p, hsa-miR-6749-5p, hsa-miR-675-3p, hsa-miR-675-5p, hsa-miR-6751-3p, hsa-miR-6751-5p, hsa-miR-6752-3p, hsa-miR-6752-5p, hsa-miR-6753-5p, hsa-miR-6754-3p, hsa-miR-6754-5p, hsa-miR-6755-3p, hsa-miR-6755-5p, hsa-miR-6756-3p, hsa-miR-6756-5p, hsa-miR-6757-3p, hsa-miR-6757-5p, hsa-miR-6758-3p, hsa-miR-6758-5p, hsa-miR-6759-3p,
hsa-miR-6759-5p, hsa-miR-676-3p, hsa-miR-676-5p, hsa-miR-6760-3p, hsa-miR-6760-5p, hsa-miR-6762-3p, hsa-miR-6762-5p, hsa-miR-6763-3p, hsa-miR-6763-5p, hsa-miR-6764-3p, hsa-miR-6764-5p, hsa-miR-6765-3p, hsa-miR-6765-5p, hsa-miR-6766-3p, hsa-miR-6766-5p, hsa-miR-6767-3p, hsa-miR-6768-3p, hsa-miR-6768-5p, hsa-miR-6769a-3p, hsa-miR-6769a-5p, hsa-miR-6769b-3p, hsa-miR-6769b-5p, hsa-miR-6770-5p, hsa-miR-6771-3p, hsa-miR-6771-5p,
hsa-miR-6772-3p, hsa-miR-6772-5p, hsa-miR-6773-3p, hsa-miR-6773-5p, hsa-miR-6774-3p, hsa-miR-6774-5p, hsa-miR-6775-3p, hsa-miR-6775-5p, hsa-miR-6776-3p, hsa-miR-6776-5p, hsa-miR-6777-3p, hsa-miR-6777-5p, hsa-miR-6778-3p, hsa-miR-6778-5p, hsa-miR-6779-3p, hsa-miR-6779-5p, hsa-miR-6780a-3p, hsa-miR-6780a-5p, hsa-miR-6780b-3p, hsa-miR-6780b-5p, hsa-miR-6781-3p, hsa-miR-6781-5p, hsa-miR-6782-3p, hsa-miR-6782-5p, hsa-miR-6783-3p,
hsa-miR-6783-5p, hsa-miR-6784-3p, hsa-miR-6784-5p, hsa-miR-6785-5p, hsa-miR-6786-3p, hsa-miR-6786-5p, hsa-miR-6787-3p, hsa-miR-6787-5p, hsa-miR-6788-5p, hsa-miR-6789-3p, hsa-miR-6789-5p, hsa-miR-6790-3p, hsa-miR-6790-5p, hsa-miR-6791-3p, hsa-miR-6791-5p, hsa-miR-6792-3p, hsa-miR-6792-5p, hsa-miR-6793-3p, hsa-miR-6793-5p, hsa-miR-6794-3p, hsa-miR-6794-5p, hsa-miR-6795-3p, hsa-miR-6795-5p, hsa-miR-6796-3p, hsa-miR-6796-5p,
hsa-miR-6797-3p, hsa-miR-6797-5p, hsa-miR-6798-5p, hsa-miR-6799-3p, hsa-miR-6799-5p, hsa-miR-6800-3p, hsa-miR-6800-5p, hsa-miR-6801-3p, hsa-miR-6801-5p, hsa-miR-6802-3p, hsa-miR-6802-5p, hsa-miR-6803-5p, hsa-miR-6804-3p, hsa-miR-6804-5p, hsa-miR-6805-3p, hsa-miR-6805-5p, hsa-miR-6806-3p, hsa-miR-6806-5p, hsa-miR-6807-3p, hsa-miR-6807-5p, hsa-miR-6808-5p, hsa-miR-6809-3p, hsa-miR-6809-5p, hsa-miR-6810-3p, hsa-miR-6810-5p,
hsa-miR-6811-3p, hsa-miR-6811-5p, hsa-miR-6812-3p, hsa-miR-6812-5p, hsa-miR-6813-3p, hsa-miR-6813-5p, hsa-miR-6814-5p, hsa-miR-6815-3p, hsa-miR-6815-5p, hsa-miR-6816-3p, hsa-miR-6816-5p, hsa-miR-6817-3p, hsa-miR-6817-5p, hsa-miR-6818-3p, hsa-miR-6818-5p, hsa-miR-6819-3p, hsa-miR-6819-5p, hsa-miR-6820-5p, hsa-miR-6821-3p, hsa-miR-6822-3p, hsa-miR-6823-3p, hsa-miR-6823-5p, hsa-miR-6824-3p, hsa-miR-6824-5p, hsa-miR-6825-3p,
hsa-miR-6825-5p, hsa-miR-6826-3p, hsa-miR-6826-5p, hsa-miR-6827-3p, hsa-miR-6827-5p, hsa-miR-6828-3p, hsa-miR-6828-5p, hsa-miR-6829-3p, hsa-miR-6829-5p, hsa-miR-6830-3p, hsa-miR-6830-5p, hsa-miR-6831-3p, hsa-miR-6831-5p, hsa-miR-6832-3p, hsa-miR-6832-5p, hsa-miR-6833-3p, hsa-miR-6833-5p, hsa-miR-6834-3p, hsa-miR-6834-5p, hsa-miR-6835-3p, hsa-miR-6835-5p, hsa-miR-6836-3p, hsa-miR-6836-5p, hsa-miR-6837-3p, hsa-miR-6837-5p,
hsa-miR-6838-3p, hsa-miR-6838-5p, hsa-miR-6839-3p, hsa-miR-6839-5p, hsa-miR-6840-3p, hsa-miR-6840-5p, hsa-miR-6841-3p, hsa-miR-6841-5p, hsa-miR-6842-3p, hsa-miR-6842-5p, hsa-miR-6843-3p, hsa-miR-6844, hsa-miR-6845-3p, hsa-miR-6845-5p, hsa-miR-6846-3p, hsa-miR-6846-5p, hsa-miR-6847-3p, hsa-miR-6847-5p, hsa-miR-6848-3p, hsa-miR-6848-5p, hsa-miR-6849-3p, hsa-miR-6849-5p, hsa-miR-6851-3p, hsa-miR-6851-5p, hsa-miR-6852-3p,
hsa-miR-6852-5p, hsa-miR-6853-3p, hsa-miR-6854-3p, hsa-miR-6854-5p, hsa-miR-6855-3p, hsa-miR-6855-5p, hsa-miR-6856-5p, hsa-miR-6857-3p, hsa-miR-6857-5p, hsa-miR-6858-3p, hsa-miR-6858-5p, hsa-miR-6859-3p, hsa-miR-6859-5p, hsa-miR-6860, hsa-miR-6861-3p, hsa-miR-6861-5p, hsa-miR-6862-3p, hsa-miR-6862-5p, hsa-miR-6863, hsa-miR-6864-3p, hsa-miR-6864-5p, hsa-miR-6865-3p, hsa-miR-6865-5p, hsa-miR-6866-3p, hsa-miR-6866-5p,
hsa-miR-6867-3p, hsa-miR-6867-5p, hsa-miR-6868-3p, hsa-miR-6868-5p, hsa-miR-6869-3p, hsa-miR-6869-5p, hsa-miR-6870-3p, hsa-miR-6870-5p, hsa-miR-6871-3p, hsa-miR-6871-5p, hsa-miR-6872-3p, hsa-miR-6873-3p, hsa-miR-6873-5p, hsa-miR-6874-3p, hsa-miR-6874-5p, hsa-miR-6875-3p, hsa-miR-6875-5p, hsa-miR-6876-3p, hsa-miR-6876-5p, hsa-miR-6877-3p, hsa-miR-6877-5p, hsa-miR-6878-3p, hsa-miR-6878-5p, hsa-miR-6879-3p, hsa-miR-6879-5p,
hsa-miR-6880-3p, hsa-miR-6880-5p, hsa-miR-6881-3p, hsa-miR-6881-5p, hsa-miR-6882-3p, hsa-miR-6882-5p, hsa-miR-6883-3p, hsa-miR-6883-5p, hsa-miR-6884-3p, hsa-miR-6884-5p, hsa-miR-6885-3p, hsa-miR-6885-5p, hsa-miR-6886-3p, hsa-miR-6886-5p, hsa-miR-6887-3p, hsa-miR-6887-5p, hsa-miR-6888-3p, hsa-miR-6888-5p, hsa-miR-6889-3p, hsa-miR-6889-5p, hsa-miR-6890-3p, hsa-miR-6890-5p, hsa-miR-6891-3p, hsa-miR-6891-5p, hsa-miR-6892-3p,
hsa-miR-6893-3p, hsa-miR-6893-5p, hsa-miR-6894-3p, hsa-miR-6894-5p, hsa-miR-6895-3p, hsa-miR-6895-5p, hsa-miR-7-1-3p, hsa-miR-7-2-3p, hsa-miR-7-5p, hsa-miR-708-3p, hsa-miR-708-5p, hsa-miR-7106-5p, hsa-miR-7107-5p, hsa-miR-7108-3p, hsa-miR-7108-5p, hsa-miR-7109-3p, hsa-miR-7109-5p, hsa-miR-711, hsa-miR-7110-3p, hsa-miR-7110-5p, hsa-miR-7111-3p, hsa-miR-7111-5p, hsa-miR-7112-3p, hsa-miR-7112-5p, hsa-miR-7113-3p,
hsa-miR-7113-5p, hsa-miR-7114-3p, hsa-miR-7114-5p, hsa-miR-7150, hsa-miR-7151-3p, hsa-miR-7151-5p, hsa-miR-7152-5p, hsa-miR-7153-3p, hsa-miR-7153-5p, hsa-miR-7154-3p, hsa-miR-7154-5p, hsa-miR-7155-3p, hsa-miR-7155-5p, hsa-miR-7156-3p, hsa-miR-7156-5p, hsa-miR-7157-3p, hsa-miR-7157-5p, hsa-miR-7158-3p, hsa-miR-7158-5p, hsa-miR-7159-3p, hsa-miR-7159-5p, hsa-miR-7160-3p, hsa-miR-7160-5p, hsa-miR-7161-5p, hsa-miR-7162-3p,
hsa-miR-7162-5p, hsa-miR-744-3p, hsa-miR-744-5p, hsa-miR-7515, hsa-miR-758-3p, hsa-miR-758-5p, hsa-miR-759, hsa-miR-760, hsa-miR-761, hsa-miR-762, hsa-miR-764, hsa-miR-765, hsa-miR-766-3p, hsa-miR-766-5p, hsa-miR-767-3p, hsa-miR-767-5p, hsa-miR-769-3p, hsa-miR-769-5p, hsa-miR-770-5p, hsa-miR-7702, hsa-miR-7703, hsa-miR-7704, hsa-miR-7706, hsa-miR-7843-3p, hsa-miR-7843-5p,
hsa-miR-7844-5p, hsa-miR-7845-5p, hsa-miR-7846-3p, hsa-miR-7847-3p, hsa-miR-7848-3p, hsa-miR-7849-3p, hsa-miR-7850-5p, hsa-miR-7851-3p, hsa-miR-7852-3p, hsa-miR-7853-5p, hsa-miR-7854-3p, hsa-miR-7855-5p, hsa-miR-7856-5p, hsa-miR-7974, hsa-miR-7975, hsa-miR-7976, hsa-miR-7977, hsa-miR-7978, hsa-miR-802, hsa-miR-8052, hsa-miR-8054, hsa-miR-8055, hsa-miR-8056, hsa-miR-8057, hsa-miR-8058,
hsa-miR-8059, hsa-miR-8060, hsa-miR-8061, hsa-miR-8062, hsa-miR-8063, hsa-miR-8064, hsa-miR-8066, hsa-miR-8067, hsa-miR-8068, hsa-miR-8069, hsa-miR-8070, hsa-miR-8071, hsa-miR-8072, hsa-miR-8073, hsa-miR-8074, hsa-miR-8075, hsa-miR-8076, hsa-miR-8077, hsa-miR-8079, hsa-miR-8080, hsa-miR-8081, hsa-miR-8082, hsa-miR-8083, hsa-miR-8084, hsa-miR-8085,
hsa-miR-8086, hsa-miR-8087, hsa-miR-8089, hsa-miR-8485, hsa-miR-873-3p, hsa-miR-873-5p, hsa-miR-874-3p, hsa-miR-874-5p, hsa-miR-875-3p, hsa-miR-875-5p, hsa-miR-876-3p, hsa-miR-876-5p, hsa-miR-877-3p, hsa-miR-877-5p, hsa-miR-885-3p, hsa-miR-885-5p, hsa-miR-887-3p, hsa-miR-887-5p, hsa-miR-888-3p, hsa-miR-888-5p, hsa-miR-889-3p, hsa-miR-889-5p, hsa-miR-890, hsa-miR-891a-3p, hsa-miR-891b,
hsa-miR-892a, hsa-miR-892b, hsa-miR-892c-3p, hsa-miR-892c-5p, hsa-miR-9-3p, hsa-miR-9-5p, hsa-miR-920, hsa-miR-921, hsa-miR-922, hsa-miR-924, hsa-miR-92a-1-5p, hsa-miR-92a-2-5p, hsa-miR-92a-3p, hsa-miR-92b-3p, hsa-miR-92b-5p, hsa-miR-93-3p, hsa-miR-93-5p, hsa-miR-933, hsa-miR-935, hsa-miR-936, hsa-miR-937-5p, hsa-miR-938, hsa-miR-939-3p, hsa-miR-939-5p, hsa-miR-940,
hsa-miR-941, hsa-miR-942-3p, hsa-miR-942-5p, hsa-miR-943, hsa-miR-944, hsa-miR-95-5p, hsa-miR-9500, hsa-miR-96-3p, hsa-miR-96-5p, hsa-miR-98-3p, hsa-miR-98-5p, hsa-miR-99a-3p, hsa-miR-99a-5p, hsa-miR-99b-3p, hsa-miR-99b-5p

microRNA set: DNA binding (GO:0003677)
